Organism: Homo sapiens
Source: Alliance of Genome Resources disease annotations
Evidence codes: IEA electronic annotation

Associated genes (1):
- SMCHD1 (structural maintenance of chromosomes flexible hinge domain containing 1): implicated via orthology, IEA based on smchd1 (Dre)

Further genes annotated to more specific terms (1):
- TXNL4A (thioredoxin like 4A)

Disease: choanal atresia
A congenital abnormality that is characterized by a blocked CHOANAE, the opening between the nose and the NASOPHARYNX. Blockage can be unilateral or bilateral; bony or membranous.
Identifier: DOID:9574
Synonyms: atresia of nares; choanal atresias; imperforate nares
Parent terms: is a nasal cavity disease; is a Respiratory System Abnormalities
Child terms with annotated genes: Burn-McKeown syndrome (1)
